Relations of Homo sapiens PRRX2 in MSigDB transcription factor motif sets, through Pathway Commons

PRRX2 controls expression of ABHD17B; ACADSB; ACP6; ADAM11; ADAMTS3; ALKBH5; ANK2; ARHGEF10L; ARHGEF38; ARID3B; ASB7; ASCL4; ASF1A; ATXN7L1; B3GALT1; BARHL2; BMAL1; BMP1; BMP5; BTBD3; CALD1; CCNJ; CD36; CELF2; CEP120.
PRRX2 controls expression of CGA; CLDN17; CLDN8; CLRN1; CLSTN2; CNN3; CNTLN; CNTNAP4; COMMD10; CS; CTNND1; CXCL14; CYFIP2; DCT; DDX5; DEDD; DIO2; DIXDC1; DLX1; DMD; DNAJC5B; DSCAM; DSPP; EBF2; EDC4.
PRRX2 controls expression of EFNA5; EFNB3; EHF; EOMES; ESR2; ETV1; FAM169BP; FAM53B; FBLN2; FEZF2; FIGN; FOSB; FOXP1; FST; GAP43; GBX2; GCNT2; GEN1; GPRC5C; GRM5; GRPR; GRWD1; GSE1; GTF2A1L; HAS2.
PRRX2 controls expression of HERPUD2; HESX1; HEY2; HOXA7; HOXA9; HOXB6; HOXB7; HOXC4; HOXC6; HOXD8; HPSE2; HRK; HTR2C; IKZF5; IL17F; INPP5F; INPPL1; IRX4; IRX6; ITGA11; ITPR3; JAZF1; JPH3; KAT6B; KCNK2.
PRRX2 controls expression of KCNS1; KCTD15; KLK13; KRT23; KRT32; KRT85; KTN1; LAMB1; LBX1; LCP1; LDB2; LEMD1; LINC03122; LINS1; LIX1; LMO3; LRFN5; LRRC4; LRRTM1; LUC7L3; LYPD1; MAB21L1; MAPK8; MBNL1; MCTS1.
PRRX2 controls expression of MEF2C; MEIS1; MINK1; MITF; MLLT10; MMP27; MS4A1; MTUS1; MYT1; NEO1; NFATC4; NLGN2; NOL4L; NPAS3; NPEPL1; NRP1; NRXN1; OGT; ONECUT2; OPRM1; OSR2; OTX2; OVOL1; PAQR9; PARD6G.
PRRX2 controls expression of PCNT; PDE3B; PDZRN4; PECR; PHC2; PHOX2B; PIK3R3; PIPOX; PLPP3; POGZ; POLE2; PPP1R16A; PPP1R2B; PRDM12; PRDM8; PREX2; PRG4; PRKAB1; PRKACA; PROP1; PRPF38B; PRR34; PRRX1; PRSS12; PSMA1.
PRRX2 controls expression of PTH1R; PURA; RALGPS2; RFX3; RFX8; RGS8; RNF11; RNF122; RORB; RREB1; RTL9; RUNX1T1; SALL3; SCN3A; SEL1L3; SEMA3A; SEZ6; SEZ6L; SH3BGRL2; SHOX2; SIX1; SIX3; SLC10A7; SLC24A2; SLC24A4.
PRRX2 controls expression of SLC25A25; SLC26A7; SLC39A14; SLC6A15; SOX5; SSH2; ST8SIA3; STAT3; STC1; SULF2; SYNRG; SYTL2; TAC1; TAS2R7; TBX6; TCAP; TESK2; TLE4; TMEM94; TMTC2; TP63; TRIM24; TRPM1; TRPM8; TSHZ2.
PRRX2 controls expression of TTLL6; TXLNG; TYR; UBA3; UCN2; UNC50; UTS2B; UVRAG; WNT8B; XYLT2; ZBTB20; ZEB2; ZFHX4; ZFPM2; ZNF148; ZNF423; ZRSR2.
PRRX2 has its expression controlled by ESRRA; HNF4A; NR2F2; PAX4; PITX2; PPARA; PPARG.